Gene set: Spondylothoracic dysostosis
Species: Homo sapiens
Database: Enrichr library Rare Diseases GeneRIF ARCHS4 Predictions
Set type: genes associated with a disease
Resource: https://www.ncbi.nlm.nih.gov/gene/about-generif

Genes (200):
AACS, ABC7-42418200C9.1, ABCA9, AC002429.5, AC004386.4, AC007875.2, AC067940.1, AC093642.5, AC109815.2, ADAM32, ADAMTSL5, ADCY9, ADRB1, AGMO, ALG14, AOPEP, AP4S1, ARGFXP1, ARHGAP28, ARSH, ATP10B, ATP1B1, ATXN2, BLTP3A, BRS3,
BSPRY, BTN3A2, C12orf57, C19orf48P, CA5A, CASR, CCAR1, CCDC144BP, CCDC144CP, CCDC162P, CCDC169, CCNL1, CDC5L, CDKL5, CEP112, CFAP20DC, CFAP69, CFB, CGB2, CHGA, CHST5, CNIH3, CNR2, COL6A6, CRB1,
CSKMT, CTC-463N11.1, CTC1, CTD-2561J22.2, CYP46A1, DACT3, DAW1, DBP, DNAH2, DNAL1, DOCK8-AS1, DPP9, EFCAB12, EFCAB3, EIF4A2, EIF5A2, ENPP7P11, EPPIN, FAM204A, FAM217A, FAM228B, FBXO15, FCGR2A, FLJ42102, FRK,
GBP6, GCM2, GK5, GNL3, GOLGA2P5, GSTO2, GTF2IRD2, HAS2, HCAR1, HERC2P4, HINT3, HMGB1P25, HSD17B2, HTN1, INO80C, INSL6, IPMK, IQCF3, KCNE4, KCNJ16, KLLN, KRT8P8, LDHAL6CP, LINC00933, LIPT2,
LRRC61, LRRC74B, LSM3P2, MAB21L4, MARVELD2, METTL16, MTHFD2P1, MTRNR2L3, MYLK3, NAALAD2, NDUFS7, NOP56, NOTO, NPFFR1, NWD1, ODF2L, OPRM1, OR11A1, OR2T3, PANX3, PAQR5, PCDHB1, PGBD4, PHTF1, PLAG1,
PLPP2, POU2F3, PPIAL4G, PPIL6, PRSS27, PSMA6P4, PTH, PTPN3, QRSL1P1, RAB12, RABGGTB, RP1-34L19.1, RP11-15E1.6, RP11-160N1.11, RP11-252A24.2, RP11-261B23.2, RP11-354K4.1, RP11-38O23.4, RP11-433O3.1, RP11-455G16.1, RP11-701H24.9, RP11-747H12.7, RP11-749H20.3, RP11-757C15.4, RP11-77H9.1,
RP11-83M16.4, RP5-1000K24.2, RPS4XP5, S1PR3, SCAND3, SF3A3P2, SIAE, SLC14A2, SLC17A5, SLC38A6, SLC44A1, SNHG32, SPACA6, SPAG11A, SPATA31D4, SPDYE8, SPDYE9, STPG1, STPG2, SYT12, TAF1D, TCF23, TCN1, TIPE1, TMEM107,
TMPRSS11E, TOGARAM2, TRAPPC3L, TSLIG3C, TSPAN10, UBAP2, UST, VPS26AP1, WDR31, WDR74, WFDC11, ZBED10P, ZNF414, ZNF471, ZNF557, ZNF578, ZNF638, ZNF66, ZNF688, ZNF70, ZNF702P, ZNF75A, ZNF761, ZNF774, ZSCAN5A
